Organism: Danio rerio
Source: Gene Ontology annotations
Aspect: biological process
Evidence codes: IGI genetic interaction; IMP mutant phenotype

Genes annotated directly (9):
- ascl1a (achaete-scute family bHLH transcription factor 1a): acts upstream of or within, IGI with ZFIN:ZDB-MRPHLNO-050301-3, ZFIN:ZDB-MRPHLNO-110913-1 PMID:20935637; IMP PMID:20935637
- gabrr1 (gamma-aminobutyric acid type A receptor subunit rho1): acts upstream of or within negative effect, IMP PMID:31444245
- il4r.1 (interleukin 4 receptor, tandem duplicate 1): acts upstream of or within, IMP PMID:27760324
- lin28ab (lin-28 RNA binding posttranscriptional regulator Ab): acts upstream of or within, IMP PMID:20935637
- neurod1 (neuronal differentiation 1): acts upstream of or within, IMP PMID:26580854
- pou6f2 (POU class 6 homeobox 2): acts upstream of or within, IMP PMID:25190811
- sox2 (SRY-box transcription factor 2): acts upstream of or within, IMP PMID:20025865
- stat3 (signal transducer and activator of transcription 3 (acute-phase response factor)): acts upstream of or within, IGI with socs3a PMID:22855815
- ube2ib (ubiquitin-conjugating enzyme E2Ib): acts upstream of or within, IMP PMID:25190811

Further genes annotated to more specific terms (122):
- acanb (aggrecan b)
- acvr1ba (activin A receptor type 1Ba)
- adamts9 (ADAM metallopeptidase with thrombospondin type 1 motif, 9)
- alms1 (ALMS1 centrosome and basal body associated protein)
- anxa1a (annexin A1a)
- apoda.1 (apolipoprotein Da, duplicate 1)
- apoda.2 (apolipoprotein Da, duplicate 2)
- axin1 (axin 1)
- b3gat1a (beta-1,3-glucuronyltransferase 1 (glucuronosyltransferase P) a)
- bglap (bone gamma-carboxyglutamate protein)
- bmpr2a (bone morphogenetic protein receptor type 2a)
- cav1 (caveolin 1)
- ccn1 (cellular communication network factor 1)
- cdh2 (cadherin 2, type 1, N-cadherin (neuronal))
- cdk9 (cyclin dependent kinase 9)
- cdkal1 (CDKAL1 threonylcarbamoyladenosine tRNA methylthiotransferase)
- chd4a (chromodomain helicase DNA binding protein 4a)
- cnp (2',3'-cyclic nucleotide 3' phosphodiesterase)
- col10a1a (collagen, type X, alpha 1a)
- cspg5a (chondroitin sulfate proteoglycan 5a)
- dcc (DCC netrin 1 receptor)
- ddx20 (DEAD-box helicase 20)
- ddx52 (DExD-box helicase 52)
- dkk1a (dickkopf WNT signaling pathway inhibitor 1a)
- dpysl2b (dihydropyrimidinase like 2b)
- dspa (desmoplakin a)
- dspb (desmoplakin b)
- erbb3b (erb-b2 receptor tyrosine kinase 3b)
- esco2 (establishment of sister chromatid cohesion N-acetyltransferase 2)
- ezh2 (enhancer of zeste 2 polycomb repressive complex 2 subunit)
- faf1 (Fas associated factor 1)
- fam53b (family with sequence similarity 53 member B)
- fgfr1a (fibroblast growth factor receptor 1a)
- fhl2b (four and a half LIM domains 2b)
- fitm2 (fat storage inducing transmembrane protein 2)
- fynb (FYN proto-oncogene, Src family tyrosine kinase b)
- galnt2 (UDP-N-acetyl-alpha-D-galactosamine:polypeptide N-acetylgalactosaminyltransferase 2)
- gap43 (growth associated protein 43)
- gata3 (GATA binding protein 3)
- gck (glucokinase (hexokinase 4))
- gckr (glucokinase regulator)
- gemin5 (gem nuclear organelle associated protein 5)
- ggt7 (gamma-glutamyltransferase 7)
- gja1b (gap junction protein alpha 1b)
- glis3 (GLIS family zinc finger 3)
- gmds (GDP-mannose 4,6-dehydratase)
- grb14 (growth factor receptor bound protein 14)
- hapln1a (hyaluronan and proteoglycan link protein 1a)
- hapln1b (hyaluronan and proteoglycan link protein 1b)
- hdac1 (histone deacetylase 1)
- hey2 (hes related family bHLH transcription factor with YRPW motif 2)
- hmmr (hyaluronan mediated motility receptor)
- hnf1ba (HNF1 homeobox Ba)
- hnf4a (hepatocyte nuclear factor 4, alpha)
- hoxb13a (homeobox B13a)
- hoxc13a (homeobox C13a)
- hoxc13b (homeobox C13b)
- hspa8 (heat shock protein 8)
- ide (insulin degrading enzyme)
- igf1ra (insulin like growth factor 1a receptor)
- igf1rb (insulin like growth factor 1b receptor)
- il11a (interleukin 11a)
- il11ra (interleukin 11 receptor subunit alpha)
- il1b (interleukin 1, beta)
- insm1a (INSM transcriptional repressor 1a)
- jag1b (jagged canonical Notch ligand 1b)
- kdm6bb (lysine demethylase 6B b)
- klf1 (KLF transcription factor 1)
- krt5 (keratin 5)
- l1camb (L1 cell adhesion molecule, paralog b)
- large1 (LARGE xylosyl- and glucuronyltransferase 1)
- larp7 (La ribonucleoprotein 7, transcriptional regulator)
- lef1 (lymphoid enhancer binding factor 1)
- lmo2 (LIM domain only 2 (rhombotin-like 1))
- lrp4 (low density lipoprotein receptor-related protein 4)
- lrp5 (low density lipoprotein receptor-related protein 5)
- mcamb (melanoma cell adhesion molecule b)
- msx1b (muscle segment homeobox 1b)
- mta2 (metastasis associated 1 family, member 2)
- mustn1a (musculoskeletal, embryonic nuclear protein 1a)
- mustn1b (musculoskeletal, embryonic nuclear protein 1b)
- mvp (major vault protein)
- neurog1 (neurogenin 1)
- nid2a (nidogen 2a (osteonidogen))
- ninj1 (ninjurin 1)
- ninj2 (ninjurin 2)
- notch1b (notch receptor 1b)
- notch2 (notch receptor 2)
- omgb (oligodendrocyte myelin glycoprotein b)
- pdgfba (platelet derived growth factor subunit Ba)
- pho (phoenix)
- pleca (plectin a)
- plecb (plectin b)
- pola2 (polymerase (DNA directed), alpha 2)
- pou5f3 (POU domain, class 5, transcription factor 3)
- prrx1b (paired related homeobox 1b)
- ptena (phosphatase and tensin homolog A)
- ptpra (protein tyrosine phosphatase receptor type A)
- rbbp4 (retinoblastoma binding protein 4)
- rbbp7 (RB binding protein 7, chromatin remodeling factor)
- runx1 (RUNX family transcription factor 1)
- scfd1 (sec1 family domain containing 1)
- scn8ab (sodium channel, voltage gated, type VIII, alpha subunit b)
- sema3d (sema domain, immunoglobulin domain (Ig), short basic domain, secreted, (semaphorin) 3D)
- sema4d (sema domain, immunoglobulin domain (Ig), transmembrane domain (TM) and short cytoplasmic domain, (semaphorin) 4D)
- serpinh1b (serpin peptidase inhibitor, clade H (heat shock protein 47), member 1b)
- sirt1 (sirtuin 1)
- smn1 (survival of motor neuron 1, telomeric)
- tbx5a (T-box transcription factor 5a)
- telo2 (TEL2, telomere maintenance 2, homolog (S. cerevisiae))
- tmem182a (transmembrane protein 182a)
- tncb (tenascin Cb)
- top2a (DNA topoisomerase II alpha)
- ttk (ttk protein kinase)
- uhrf1 (ubiquitin-like with PHD and ring finger domains 1)
- vdac3 (voltage-dependent anion channel 3)
- wfs1b (Wolfram syndrome 1b (wolframin))
- wnt16 (wingless-type MMTV integration site family, member 16)
- wnt4 (wingless-type MMTV integration site family, member 4)
- wnt5b (wingless-type MMTV integration site family, member 5b)
- yap1 (Yes1 associated transcriptional regulator)
- ybx1 (Y box binding protein 1)

GO term: regeneration
The regrowth of a lost or destroyed body part, such as an organ or tissue. This process may occur via renewal, repair, and/or growth alone (i.e. increase in size or mass).
Identifier: GO:0031099
Parent terms: is a anatomical structure development
Child terms with annotated genes: animal organ regeneration (18); neuron projection regeneration (18); tissue regeneration (96)
